X-linked neurodevelopmental disorder with poor or absent speech and behavioral abnormalities
Mus musculus, Alliance of Genome Resources disease annotations

A syndromic X-linked intellectual disability characterized by global developmental delay apparent from infancy, hypotonia with delayed walking or inability to walk, severe-to-profound intellectual disability with poor or absent speech, and early-onset epilepsy that has material basis in hemizygous or heterozygous mutation in the IQSEC2 gene on chromosome Xp11. Females may be less severely affected than males.

Identifier: DOID:0070698
Synonyms: NEDXSB
Parent terms: is a syndromic X-linked intellectual disability; is a X-linked dominant disease
Evidence codes: IEA electronic annotation

Associated genes (1):
- Iqsec2 (IQ motif and Sec7 domain 2): implicated via orthology, IEA based on IQSEC2 (Hsa)
